Transcription factor: ZNF280D (zinc finger protein 280D)
Species: Homo sapiens
Database: ChEA3 tissue library, prostate
Content: genes co-expressed with the factor in samples of this tissue

Co-expressed genes (300):
ZNF493 NOPCHAP1 PLEKHA5 TEX9 ZFP14 HLA-DQA1 B4GALNT2 ADAM32 RPAP2 CLN5 CCDC122 FSIP2 INTU N4BP2L2 DDHD1 FAM241A POU5F2 ZNF37BP ZSCAN30 TIGD1 FRK ABCA6 TPH2 FGF13 MIPOL1
SMAD2 ERVW-1 MBD5 SLFN12L MPV17L ZNF891 WHAMMP3 ABCA9 CCDC125 ATP9B KLRD1 ZNF519 ZNF233 EFHC1 ZNF431 ZNF37A ZNF506 WDPCP SBF2 CTD-2554C21.2 NXNL2 ZNF333 SFT2D2 MTRFR HTN1
SHPRH ZDHHC15 REL ASPA ZNF483 CAPS2 BMS1P1 C12orf76 ZNF470 MYO9A KYNU NEDD4 ALG11 ZC3H11D TCAF2 PCDHA4 ZNF562 CFLAR ZNF224 ZNF26 DTWD1 KPNA5 CATSPER2 TBCK ZNF529
FAM221A HLA-L TMEM45A ZNF345 BAZ2B PUS7L ZNF471 EPC1 OLA1P3 INTS6 HELB AL023806.1 ATXN3 REV3L ZNF445 GSG1 AGO3 KCNE4 HOOK3 KIAA0825 ODF2L BBIP1 APOL4 KIAA1328 STK33
ZNF670-ZNF695 CECR7 MDM4 ZNF382 KRABD5 ACOT11 RP11-226E21.4 FBXL20 EFCAB6 WTIP CDKL5 TET2 RORA NPAP1 AKR1B15 MAGI2 DYNAP ORC4 CCDC144BP ZNF708 PHC3 ASTN2 KANSL1L IGFL4 ANKRD36
MTO1 ALPK1 ZNF793 LRP2BP CCDC30 HTN3 TTC7B ARL17B RP11-9J18.1 CA5B CYB5R4 FAM47E ABRAXAS1 VPS13C SPATA6L C4BPB RP11-124L9.2 ZNF268 ATM SULT1B1 BLOC1S6 ZNF780B XAF1 RP11-455G16.1 ZNF549
GK5 TVP23C FAM228B EYS LCLAT1 TMEM182 TMEM212 CSPG4P12 ACSM2A KLF8 LRCH3 RP11-749H20.3 RP11-153M7.3 AC073333.1 RP11-646I6.3 RP11-308D16.2 LRRC37A3 KATNAL2 ARHGAP15 UBN2 SHC4 ZNF814 UGGT2 ASB3 WHAMMP2
NOTCH2NLA ZBTB25 DMAC2L SMG1 DET1 GADL1 ZNF667 SHISA9 KIR3DX1 GOLGA8N PCCA SLC35E3 CYB5R5 TFPI PPP2R2B MRTFB CCDC144A LPP SLC14A2 DNAL1 INO80D NKTR ATP10B EFCAB13 SPEF2
DPY19L3 SLC27A5 TSPAN10 TIAM2 ABCA5 ZNF417 GCC2 NTRK3 DPY19L2P2 PEAK1 TCTN1 TBC1D8B CCDC171 ZNF383 RABGAP1L OPHN1 GTF2IRD2 FBXO15 MAB21L3 RP11-10O17.1 ZNF611 MACROD2 SMG1P1 PDE6A ZBTB20
MED28 MORC4 HERC2P9 ADAMTSL3 CCDC169 ZNF347 HYKK ARID1B GALR1 CRYBB2P1 LINC02898 AMN1 ZNF621 LHFPL5 ITK ZNF546 MYORG INO80C NPIPB4 KLHL6 RPS6KA5 CCDC148 GOLGA2P5 PARP11 FCRL5
TOGARAM2 RP11-307A17.2 ZBTB37 PBX1 KIAA2012 RYR3 NBPF9 CPLANE1 ZNF790 EPB41L4A FAM227A NIBAN3 TMC2 PARP15 RBMS3 TNRC6B ZNF780A KCNV1 ZNF439 ATF7IP ZNF264 GPATCH2L MPDZ ICA1L ANKLE1
ZNF141 CARD8 PREX2 CEP112 GTF2IP7 TAS2R30 PLA2R1 DNAJC10 RRN3P1 SCART1 CTD-2311M21.2 CEP43 CFAP70 CHD9 AC024560.3 PIAS2 SSTR2 GLIPR1L2 NHLRC2 ZNF850 MCF2L2 CACNB2 ZNF429 UNC80 ABCC9
